Organism: Drosophila melanogaster
Source: Alliance of Genome Resources disease annotations
Evidence codes: IEA electronic annotation

Associated genes (9):
- Ptx1 (Ptx1): implicated via orthology, IEA based on PITX3 (Hsa)
- CG13133 (uncharacterized protein): implicated via orthology, IEA based on CRYAA (Hsa), Cryaa (Mmu)
- Hsp23 (Heat shock protein 23): implicated via orthology, IEA based on CRYAA (Hsa), Cryaa (Mmu)
- Hsp67Bc (Heat shock gene 67Bc): implicated via orthology, IEA based on CRYAA (Hsa), Cryaa (Mmu)
- Hsp22 (Heat shock protein 22): implicated via orthology, IEA based on CRYAA (Hsa), Cryaa (Mmu)
- l(2)efl (lethal (2) essential for life): implicated via orthology, IEA based on CRYAA (Hsa), Cryaa (Mmu)
- Hsp26 (Heat shock protein 26): implicated via orthology, IEA based on CRYAA (Hsa), Cryaa (Mmu)
- CG4461 (uncharacterized protein): implicated via orthology, IEA based on CRYAA (Hsa), Cryaa (Mmu)
- Hsp67Ba (Heat shock gene 67Ba): implicated via orthology, IEA based on CRYAA (Hsa), Cryaa (Mmu)

Disease: cataract 9 multiple types
A cataract that has material basis in autosomal recessive or autosomal dominant inheritance of heterozygous or homozygous mutation in the CRYAA gene, which encodes alpha-A-crystallin, on chromosome 21q22.
Identifier: DOID:0110266
Synonyms: Cataract 9, multiple types, with or without microcornea; CRYAA-related disorder; CTRCT9
Parent terms: is a autosomal dominant disease; is a autosomal recessive disease; is a cataract
